DNA-binding transcription activator activity RNA polymerase II-specific
Homo sapiens, miEAA, miRPathDB GO Molecular function mature

microRNAs (97):
hsa-miR-101-3p, hsa-miR-103a-3p, hsa-miR-106a-5p, hsa-miR-106b-3p, hsa-miR-10a-3p, hsa-miR-10b-5p, hsa-miR-1179, hsa-miR-1181, hsa-miR-125a-5p, hsa-miR-125b-5p, hsa-miR-126-3p, hsa-miR-126-5p, hsa-miR-130a-3p, hsa-miR-133b, hsa-miR-135a-5p, hsa-miR-135b-5p, hsa-miR-138-5p, hsa-miR-139-5p, hsa-miR-140-5p, hsa-miR-143-3p, hsa-miR-144-3p, hsa-miR-145-5p, hsa-miR-155-5p, hsa-miR-15a-5p, hsa-miR-181a-5p,
hsa-miR-182-5p, hsa-miR-185-5p, hsa-miR-18a-5p, hsa-miR-190a-3p, hsa-miR-193a-5p, hsa-miR-196b-5p, hsa-miR-199a-5p, hsa-miR-19b-3p, hsa-miR-200a-3p, hsa-miR-200a-5p, hsa-miR-200b-3p, hsa-miR-200b-5p, hsa-miR-200c-3p, hsa-miR-203a-3p, hsa-miR-204-5p, hsa-miR-205-5p, hsa-miR-206, hsa-miR-20a-5p, hsa-miR-21-5p, hsa-miR-211-5p, hsa-miR-212-3p, hsa-miR-22-3p, hsa-miR-223-3p, hsa-miR-2277-5p, hsa-miR-27a-3p,
hsa-miR-27b-3p, hsa-miR-28-5p, hsa-miR-29b-3p, hsa-miR-300, hsa-miR-302a-5p, hsa-miR-30b-5p, hsa-miR-30c-5p, hsa-miR-30d-5p, hsa-miR-31-5p, hsa-miR-323a-3p, hsa-miR-335-3p, hsa-miR-33a-5p, hsa-miR-34a-5p, hsa-miR-34b-5p, hsa-miR-34c-5p, hsa-miR-381-3p, hsa-miR-3912-5p, hsa-miR-424-5p, hsa-miR-4278, hsa-miR-429, hsa-miR-4467, hsa-miR-449a, hsa-miR-4708-3p, hsa-miR-4720-3p, hsa-miR-4723-5p,
hsa-miR-4795-3p, hsa-miR-497-5p, hsa-miR-5011-5p, hsa-miR-503-5p, hsa-miR-5089-3p, hsa-miR-513a-5p, hsa-miR-519c-3p, hsa-miR-592, hsa-miR-605-5p, hsa-miR-6081, hsa-miR-6083, hsa-miR-625-5p, hsa-miR-6512-5p, hsa-miR-663a, hsa-miR-6820-5p, hsa-miR-6835-3p, hsa-miR-6870-5p, hsa-miR-708-5p, hsa-miR-7111-5p, hsa-miR-8485, hsa-miR-9-5p, hsa-miR-92a-2-5p
